ALX4 (ALX homeobox 4)
Homo sapiens, ChEA3 tissue library, innate immunity

Content: genes co-expressed with the factor in samples of this tissue

Co-expressed genes (300):
COL9A2, C3orf80, XAGE1A, OTX1, MAGEB2, INAVA, CITED4, PRR32, PPP1R2P4, YBX1P1, HMGA1P1, AGT, XAGE1B, SHOX2, ZNF280A, PCM1, ZFP69B, YBX1, AR, KNOP1P1, CYP19A1, NKX6-1, CAP1, CCL21, FOXE1,
NKX2-4, DMRT2, CARS1P2, ZMPSTE24, DCAF12L1, FOXJ3, NFYC, ISM1, SATB2, DYNLT5, SQLE, KCNQ4, NBPF4, SP9, AC255361.1, APOC2, LRRC3B, FOXL2, CTD-2620I22.2, SMAP2, NOMO1, BMP8B, RP11-550F7.1, NT5C1A, BARX1,
PCDHGA11, SHANK1, TWIST1, RP11-726G23.10, PPT1, ERLIN2, PCDHB6, RP11-201K10.3, PINLYP, PKDCC, RLF, HMGA1, TRPM8, ADCY8, TMTC1, ULBP2, P3H1, SPNS2, SPATA31F3, ZFP69, TBX18, IRX3, PPFIBP1, PABPC4, HMGN2P6,
ROBO4, PRR16, RP11-685B14.3, RAB11FIP5, ERMAP, SPA17, SZT2, SPATA31F2P, GLUD2, ADAMTS8, DUSP9, CSPG4P13, CDK6, ZNF117, VAV3, KDM4A, MTSS1, RP5-1052I5.2, RFX8, BHLHE22, PCDHB8, CMYA5, ADAMTS15, GOLGA8M, LYST,
DMRT3, ZNF684, EXO5, KLHL38, NTSR1, SLC22A31, LANCL3, PTGS1, TDO2, MLNR, RPS6KA2, XK, NKX3-2, MID1IP1, OLA1, ZC3H11A, ABCC6, SLC20A1, EDEM3, RP11-3J10.7, UCN2, DOCK6, RP11-403I13.9, ANKRD28, TUT7,
SLC20A2, VSIG2, HSPE1P3, TRIT1, FAM91A3P, ALKAL1, EI24, B4GALT3, CSPG4, MEIOB, RP11-314A20.1, PEX5L, RGS13, CPNE2, CTPS1, KCNN2, DUSP7, NXF3, SYNJ2, SLC25A24P2, TMT1B, RIMS3, RAB3GAP2, TXNP5, MFSD2A,
FAM216B, NBPF6, COX6A1P2, PPCS, WIPF3, TTC29, SCMH1, ERMP1, POLR3D, FOXD1, SPATA9, HMGN2P3, MSL3B, GPC3, DENND3, ENTR1P2, HOXA10, MAP3K7CL, HS2ST1, SPRY2, GABRR2, NRGN, RP11-488L18.6, NOMO3, DPEP1,
ULBP3, PDCD6IPP2, RNF220, CHSY1, RP11-353N4.5, RP11-488L18.4, SLC39A14, MCFD2, HDGF, HDAC9, AMY1C, CDK20, KIF17, ZNF318, WDR26, HYOU1, KCNIP2, OXCT2, CACNA1E, SEZ6L2, FXYD6P2, SP1, RP11-578F21.6, EPRS1, RAB44,
HSPB7, WWC2, RP11-578F21.10, PCDH20, ATP8B2, SLC45A3, FIBCD1, CDK19, PCSK6, MEIS3P2, TBL2, ADGRA2, DLX4, PAQR6, RPL13AP5, GLO1, AZU1, SYT3, RP11-347H15.1, DNM1, SMYD3, RASGRF1, NBPF22P, FAM86B3P, GFI1,
RFX7, PRAME, PRRC2C, NRG1, MYSM1, AC055876.1, SASH1, GTF3C1, GIPC3, TBX15, CAB39L, HOXA11, RPL12P38, ESYT2, CCDC144NL, GOLGA8N, MYEOV, FTH1P15, UBR5, PHLDA1, RTL3, DCAF8, TMEM215, HERC1, KRT18P32,
GGTLC4P, HUWE1, GNRHR2P1, TMEM184C, FDFT1, SH3RF1, SH3GLB1, GON4L, USP2, XRCC1, CTSG, GOLGA8R, MDN1, CLEC2A, TACC2, GPBP1L1, HOXA9, CEP170, ASS1, WDR3, PDE1B, SGIP1, MYCBP2, H2AC13, LASP1,
RASA1, RADX, FANCE, PPIE, NKAIN1P1, H2BC18, HEYL, MYO1E, H3C2, CBS, UHRF2P1, IGFBP3, ZBED6, WT1, PDK1, ASH1L, PCYOX1L, TRPC5OS, HYDIN2, S100A16, ADAM17, TASOR, CARNS1, MBP, RP11-889L3.4
